Set: regulation of transforming growth factor beta receptor signaling pathway (GO:0017015)
Species: Danio rerio
Database: FishEnrichr library GO Biological Process GeneRIF
Set type: genes linked to the term through PubMed papers that mention both

Genes (10):
acvrl1 bmp10 bptf slc2a10 smad2 smad3a smad3b tgfb2 trib3 znf45l
